positive regulation of synaptic transmission, glutamatergic
Mus musculus, Gene Ontology annotations

Any process that activates, maintains or increases the frequency, rate or extent of glutamatergic synaptic transmission, the process of communication from a neuron to another neuron across a synapse using the neurotransmitter glutamate.

Identifier: GO:0051968
Synonyms: up regulation of synaptic transmission, glutamatergic; up-regulation of synaptic transmission, glutamatergic; upregulation of synaptic transmission, glutamatergic
Parent terms: is a positive regulation of synaptic transmission; is a regulation of synaptic transmission, glutamatergic
Regulates: positively regulates synaptic transmission, glutamatergic
Child terms with annotated genes: positive regulation of glutamate secretion, neurotransmission (7)
Aspect: biological process
Evidence codes: IBA biological aspect of ancestor; IDA direct assay; IEA electronic annotation; IMP mutant phenotype; ISO sequence orthology; ISS sequence or structural similarity; NAS non-traceable author statement

Genes annotated directly (20):
- Adora2a (adenosine A2a receptor): involved in, ISO; IEA
- Ccl2 (C-C motif chemokine ligand 2): involved in, IDA PMID:29993042
- Ccr2 (C-C motif chemokine receptor 2): involved in, IMP PMID:29993042
- Drd1 (dopamine receptor D1): acts upstream of or within, IMP (positively regulates synaptic transmission, glutamatergic) PMID:8795639
- Grin1 (glutamate receptor, ionotropic, NMDA1 (zeta 1)): involved in, ISO; ISS
- Grin2a (glutamate receptor, ionotropic, NMDA2A (epsilon 1)): involved in, ISO; ISS
- Grin2b (glutamate receptor, ionotropic, NMDA2B (epsilon 2)): involved in, ISO; ISS
- Grin2d (glutamate receptor, ionotropic, NMDA2D (epsilon 4)): involved in, ISO; IEA
- Nlgn1 (neuroligin 1): involved in, NAS PMID:16846852; ISS; ISO
- Nlgn2 (neuroligin 2): involved in, IMP PMID:15620359
- Nlgn3 (neuroligin 3): involved in, IMP PMID:21642956; IMP (occurs in pyramidal neuron; occurs in hippocampal neuron) PMID:21642956
- Nps (neuropeptide S): acts upstream of or within, IDA (positively regulates synaptic transmission, glutamatergic) PMID:21437203 | involved in, IBA
- Nrxn1 (neurexin I): involved in, IMP PMID:19822762; NAS PMID:16846852; IDA PMID:19098102
- Ntrk1 (neurotrophic tyrosine kinase, receptor, type 1): involved in, ISO; IEA
- Ptk2b (PTK2 protein tyrosine kinase 2 beta): involved in, ISS; ISO
- Reln (reelin): involved in, IDA (occurs in hippocampal neuron) PMID:17229826; IMP PMID:17229826; IMP PMID:20357114; IMP PMID:21814183
- Shank2 (SH3 and multiple ankyrin repeat domains 2): involved in, IMP PMID:22699619
- Shank3 (SH3 and multiple ankyrin repeat domains 3): involved in, IMP PMID:21167025; IMP PMID:21423165; IMP PMID:21795692; IMP (occurs in hippocampal neuron) PMID:21795692
- Tnr (tenascin R): acts upstream of or within, IMP (positively regulates synaptic transmission, glutamatergic) PMID:11161481
- Tshz3 (teashirt zinc finger family member 3): involved in, IMP PMID:27668656

Genes annotated directly: involved in, ISO (13):
- Adcyap1 (adenylate cyclase activating polypeptide 1)
- Cckbr (cholecystokinin B receptor)
- Egfr (epidermal growth factor receptor)
- Glul (glutamate-ammonia ligase)
- Gria4 (glutamate receptor, ionotropic, AMPA4 (alpha 4))
- Grin2c (glutamate receptor, ionotropic, NMDA2C (epsilon 3))
- Hdac6 (histone deacetylase 6)
- Iqsec2 (IQ motif and Sec7 domain 2)
- Ngfr (nerve growth factor receptor (TNFR superfamily, member 16))
- Ntrk2 (neurotrophic tyrosine kinase, receptor, type 2)
- Oxtr (oxytocin receptor)
- Ptgs2 (prostaglandin-endoperoxide synthase 2)
- Ror2 (receptor tyrosine kinase-like orphan receptor 2)

Genes annotated directly: involved in, IBA (6):
Cacng2 Cacng3 Cacng4 Cacng5 Cacng7 Cacng8

Complexes and other annotated entities (3):
- NLGN1(-SSA-SSB) - NRXN1-beta(-SS4) complex: involved in, NAS PMID:16846852
- NLGN1(+SSA+SSB) - NRXN1-beta(-SS4) complex: involved in, NAS PMID:16846852
- NMDA receptor complex, GluN1-GluN2A-GluN2B: involved in, ISS

Further genes annotated to more specific terms (6):
Dtnbp1 Kmo Ptger2 Rab3gap1 Snap25 Stxbp1
